# LINC01087

Organism: Homo sapiens
Source: Enrichr library lncHUB lncRNA Co-Expression
Set type: genes whose expression correlates most with the named gene across public RNA-seq samples
Resource: https://amp.pharm.mssm.edu/lnchub/

Genes (100):
- ADAM20 (ADAM metallopeptidase domain 20)
- ADGRV1 (adhesion G protein-coupled receptor V1)
- AKAP9 (A-kinase anchoring protein 9)
- ALMS1 (ALMS1 centrosome and basal body associated protein)
- ANKRD26 (ankyrin repeat domain 26)
- ANKRD30A (ankyrin repeat domain 30A)
- ANKRD30B (ankyrin repeat domain 30B)
- ANKRD36 (ankyrin repeat domain 36)
- ANKRD36B (ankyrin repeat domain 36B)
- ARHGEF38 (Rho guanine nucleotide exchange factor 38)
- ARID2 (AT-rich interaction domain 2)
- ATOSA (atos homolog A)
- BCL2 (BCL2 apoptosis regulator)
- BDP1 (BDP1 general transcription factor IIIB subunit)
- BLTP1 (bridge-like lipid transfer protein family member 1)
- BRWD1 (bromodomain and WD repeat domain containing 1)
- CASD1 (CAS1 domain sialic acid O acetyltransferase 1)
- CCDC66 (coiled-coil domain containing 66)
- CCNG2 (cyclin G2)
- CHD1 (chromodomain helicase DNA binding protein 1)
- DCAF10 (DDB1 and CUL4 associated factor 10)
- DNAH14 (dynein axonemal heavy chain 14)
- EVL (Enah/Vasp-like)
- FNIP1 (folliculin interacting protein 1)
- FSIP1 (fibrous sheath interacting protein 1)
- GARIN6 (golgi associated RAB2 interactor family member 6)
- HAPSTR1 (HUWE1 associated protein modifying stress responses)
- HECTD2 (HECT domain E3 ubiquitin protein ligase 2)
- IL6ST (interleukin 6 cytokine family signal transducer)
- INPP4B (inositol polyphosphate-4-phosphatase type II B)
- KIAA0825 (KIAA0825)
- LDLRAD4 (low density lipoprotein receptor class A domain containing 4)
- LRBA (LPS responsive beige-like anchor protein)
- LRP1B (LDL receptor related protein 1B)
- MAP3K1 (mitogen-activated protein kinase kinase kinase 1)
- MIPOL1 (mirror-image polydactyly 1)
- MON2 (MON2 regulator of endosome-to-Golgi trafficking)
- MRTFB (myocardin related transcription factor B)
- NBPF4 (NBPF member 4)
- NBPF6 (NBPF member 6)
- NEK10 (NIMA related kinase 10)
- NFKBIZ (NFKB inhibitor zeta)
- NOTCH2NLA (notch 2 N-terminal like A)
- NRIP1 (nuclear receptor interacting protein 1)
- OR13G1 (olfactory receptor family 13 subfamily G member 1)
- OR14A2 (olfactory receptor family 14 subfamily A member 2)
- OR14K1 (olfactory receptor family 14 subfamily K member 1)
- OR1L6 (olfactory receptor family 1 subfamily L member 6)
- OR6F1 (olfactory receptor family 6 subfamily F member 1)
- PANK3 (pantothenate kinase 3)
- PARD6B (par-6 family cell polarity regulator beta)
- PATJ (PATJ crumbs cell polarity complex component)
- PBOV1 (prostate and breast cancer overexpressed 1)
- PBX1 (PBX homeobox 1)
- PLXDC2 (plexin domain containing 2)
- POTED (POTE ankyrin domain family member D)
- POTEF (POTE ankyrin domain family member F)
- POTEG (POTE ankyrin domain family member G)
- POTEI (POTE ankyrin domain family member I)
- POTEJ (POTE ankyrin domain family member J)
- POU5F2 (POU domain class 5, transcription factor 2)
- PRLR (prolactin receptor)
- PRSS37 (serine protease 37)
- PSD3 (pleckstrin and Sec7 domain containing 3)
- RBM20 (RNA binding motif protein 20)
- RCOR3 (REST corepressor 3)
- RNF113B (ring finger protein 113B)
- SHOC2 (SHOC2 leucine rich repeat scaffold protein)
- SLC4A7 (solute carrier family 4 member 7)
- SPICE1 (spindle and centriole associated protein 1)
- SPOPL (speckle type BTB/POZ protein like)
- STH (saitohin)
- TAS2R13 (taste 2 receptor member 13)
- TAS2R19 (taste 2 receptor member 19)
- TAS2R20 (taste 2 receptor member 20)
- TAS2R3 (taste 2 receptor member 3)
- TAS2R30 (taste 2 receptor member 30)
- TAS2R4 (taste 2 receptor member 4)
- TAS2R46 (taste 2 receptor member 46)
- TAS2R50 (taste 2 receptor member 50)
- TBC1D9 (TBC1 domain family member 9)
- TRPS1 (transcriptional repressor GATA binding 1)
- TTC6 (tetratricopeptide repeat domain 6)
- TULP4 (TUB like protein 4)
- UBN2 (ubinuclein 2)
- VMP1 (vacuole membrane protein 1)
- VPS13B (vacuolar protein sorting 13 homolog B)
- ZBTB37 (zinc finger and BTB domain containing 37)
- ZBTB41 (zinc finger and BTB domain containing 41)
- ZNF417 (zinc finger protein 417)
- ZNF43 (zinc finger protein 43)
- ZNF552 (zinc finger protein 552)
- ZNF587 (zinc finger protein 587)
- ZNF587B (zinc finger protein 587B)
- ZNF678 (zinc finger protein 678)
- ZNF782 (zinc finger protein 782)
- ZNF814 (zinc finger protein 814)
- ZNF91 (zinc finger protein 91)
- ZNG1C (Zn regulated GTPase metalloprotein activator 1C)
- ZNG1E (Zn regulated GTPase metalloprotein activator 1E)
